GO term: negative regulation of receptor signaling pathway via STAT
Species: Homo sapiens
Database: Gene Ontology annotations
Description: Any process that stops, prevents or reduces the frequency, rate or extent of receptor signaling via STAT.
Identifier: GO:1904893
Synonyms: down regulation of kinase activated-STAT cascade; down regulation of kinase-STAT cascade; down regulation of STAT cascade; down regulation of STAT signalling pathway; down-regulation of kinase activated-STAT cascade; down-regulation of kinase-STAT cascade
Parent terms: is a negative regulation of signal transduction; is a regulation of receptor signaling pathway via STAT
Regulates: negatively regulates cell surface receptor signaling pathway via STAT
Child terms with annotated genes: negative regulation of receptor signaling pathway via JAK-STAT (27)
Aspect: biological process
Evidence codes: IDA direct assay; IEA electronic annotation; IGI genetic interaction; IMP mutant phenotype; ISS sequence or structural similarity

Genes annotated directly (13):
- MIR519A1 (microRNA 519a-1): involved in, IDA (has input STAT3) PMID:26970980
- MIRLET7C (microRNA let-7c): involved in, IDA (part of negative regulation of interleukin-6-mediated signaling pathway) PMID:26455324
- CLEC12B (C-type lectin domain family 12 member B): involved in, IDA PMID:34310951
- MIR99A (microRNA 99a): involved in, IDA (part of negative regulation of interleukin-6-mediated signaling pathway) PMID:26455324
- MIR125B1 (microRNA 125b-1): involved in, IDA (part of negative regulation of interleukin-6-mediated signaling pathway) PMID:26455324
- MIR874 (microRNA 874): involved in, IMP (has input STAT3; causally upstream of negative regulation of vascular endothelial growth factor production) PMID:25596740
- MIR125A (microRNA 125a): acts upstream of, IGI with IL6 (has input STAT3; occurs in endothelial cell of umbilical vein) PMID:30670152
- MIR149 (microRNA 149): involved in, IDA PMID:29029439
- PTPRT (protein tyrosine phosphatase receptor type T): involved in, IDA PMID:17360477; IMP (part of negative regulation of cell migration) PMID:24846175
- PPARG (peroxisome proliferator activated receptor gamma): acts upstream of, IDA (has input STAT3; occurs in smooth muscle cell of the pulmonary artery; part of negative regulation of transforming growth factor beta receptor signaling pathway) PMID:28467929
- MIR340 (microRNA 340): involved in, IDA (has input STAT3) PMID:28413603
- MIRLET7E (microRNA let-7e): acts upstream of, IGI with IL6 (has input STAT3; occurs in endothelial cell of umbilical vein) PMID:30670152 | acts upstream of or within, IGI with IL6 (occurs in endothelial cell of umbilical vein) PMID:30670152
- SH2B3 (SH2B adaptor protein 3): involved in, ISS; IEA

Further genes annotated to more specific terms (26):
- ADIPOR1 (adiponectin receptor 1)
- BCL3 (BCL3 transcription coactivator)
- CAV1 (caveolin 1)
- CISH (cytokine inducible SH2 containing protein)
- GBP7 (guanylate binding protein 7)
- HGS (hepatocyte growth factor-regulated tyrosine kinase substrate)
- HMGA2 (high mobility group AT-hook 2)
- IL2RG (interleukin 2 receptor subunit gamma)
- IL7 (interleukin 7)
- IL7R (interleukin 7 receptor)
- LEPROT (leptin receptor overlapping transcript)
- MIR146A (microRNA 146a)
- MIR9-1 (microRNA 9-1)
- NF2 (NF2, moesin-ezrin-radixin like (MERLIN) tumor suppressor)
- PARP14 (poly(ADP-ribose) polymerase family member 14)
- PIAS1 (protein inhibitor of activated STAT 1)
- PIAS2 (protein inhibitor of activated STAT 2)
- PIAS3 (protein inhibitor of activated STAT 3)
- PIAS4 (protein inhibitor of activated STAT 4)
- PIBF1 (progesterone immunomodulatory binding factor 1)
- PTPN2 (protein tyrosine phosphatase non-receptor type 2)
- PTPRC (protein tyrosine phosphatase receptor type C)
- SOCS1 (suppressor of cytokine signaling 1)
- SOCS2 (suppressor of cytokine signaling 2)
- SOCS3 (suppressor of cytokine signaling 3)
- VHL (von Hippel-Lindau tumor suppressor)
